# ML162 Analog

Organism: Homo sapiens
Source: Probes & Drugs

Targets (7):
- DNAB: biochemical pActivity 5.24
- GSTO1 (glutathione S-transferase omega 1): biochemical pActivity 7.27
- HTT (huntingtin): biochemical pActivity 5.2
- LMNA (lamin A/C): biochemical pActivity 5.65
- PAX8 (paired box 8): cellular pActivity 5.0
- RAD51 (RAD51 recombinase): biochemical pActivity 6.09
- RORC (RAR related orphan receptor C): biochemical pActivity 4.7
